Organism: Homo sapiens
Source: ChEA3 tissue library, heart
Content: genes co-expressed with the factor in samples of this tissue

Co-expressed genes (300):
IGKV1OR1-1, ARL14EPL, CTD-2228K2.1, TRAV30, CD177P1, IGFBP1, CCK, STC2, RP11-185N2.1, RP11-564D11.3, RXFP4, RP11-1281K21.10, CTB-147N14.4, MAGEC2, RP13-122B23.9, ISCA1P4, FGF2, INTS6P1, IL1A, OR2T33, RARRES2P4, AC079448.1, AC004231.7, MT2P1, SDR42E1P3,
AC000095.9, AL133247.3, RPL23AP45, ANXA1, SMIM21, IFNB1, CTC-422A18.2, RP11-536C10.19, DCAF4L2, RP1-13D10.2, NGF, IFNA8, CH17-78J1.1, GPR15, LURAP1L, IL1B, CA15P1, UNC93B7, IFNA12P, ASNSP1, RPL7P38, GDF15, CDRT15P10, RP11-758G22.2, MSC,
RP11-745A24.3, ATP5MC1P1, AGGF1P1, RP11-544M22.3, OR2T8, RP11-561C5.1, YBX2P1, MRPL42P2, RP5-882O7.1, WI2-2373I1.1, RP11-1379J22.7, RP11-379K17.9, HMGN1P6, CTD-2008P7.5, RPL32P31, PRSS3P4, AC034198.7, PGAM5P1, EIF4A1P12, TRBV30, CLK3P2, PDIA3P2, HMGB3P32, MICAL2, ENPP7P9,
LL0XNC01-105G4.3, E2F7, RPSAP43, CDC42P2, OR2L13, AL590763.5, NKAIN1P1, GLTPP1, RP11-317M22.1, RP11-263I1.1, PPBPP2, AF146191.1, GIMD1, KB-1042C11.1, RP4-800M22.1, SNRPCP1, RP11-136G2.1, RP11-12A20.13, IL24, CSPG4P3Y, CSPG4P4Y, RP11-1094M14.1, RTN3P1, HSPA8P13, HSPA5,
RPL39P, OR2L1P, RP11-40C6.2, RP11-816B4.1, RP11-339F13.2, OR2W3, GS1-124K5.7, MRPL9P1, ODF1, RP11-550I15.1, CTAGE10P, UBE2NP1, MTCO1P30, RP11-665E10.5, TMSB10P2, RP11-1006G14.3, CTAGE13P, RP11-535N6.2, RP11-3M1.3, AC004987.10, RP11-134G8.2, WI2-2118C23.2, RPL12P26, RP11-326L9.2, RP11-164O23.5,
RP11-156G14.6, GS1-388B5.2, RP11-331N16.1, AP1B1P2, AC114812.5, CEP57L1P1, RP11-146F11.4, HMGN2P10, AC016561.1, CMKLR2, AL355480.2, AC110620.1, PDZPH1P, AE000658.25, GMCL2, SUMO1P2, KCNA10, RP11-385N17.3, OR2T32P, ERFE, NLRP9, CTB-49A3.1, AC078899.4, LSP1P1, AP001425.14,
CCT8L1P, BSX, RP11-396C23.3, RP11-848D3.4, FAM90A13, OR13C3, CRIP1P4, RP11-529A4.12, AC098614.1, DYNLL1P2, CTB-60B18.17, VN1R40P, RAD23BP3, IGLCOR22-1, FAM47B, SLFN5, RP11-629P16.1, RP6-186E3.1, RP11-810O3.2, KRT18P6, BTF3P2, AC004129.7, AC117947.1, RP11-1033H12.3, AC073135.3,
SOHLH1, CTC-503J8.2, SELENOWP1, CTD-2182N23.1, GM2AP2, RP11-74B21.1, AC016700.4, CTD-3030D20.1, RPL21P54, ANGPTL4, RP1-125I3.4, RP11-14C10.2, RP11-781P14.3, RP11-483K5.2, EBLN1, CYCSP19, RP11-160C18.4, RP11-123J14.4, OR13D2P, RP11-717A5.1, RPSAP73, RP11-520H14.1, OR11H4, RPS26P34, PDCL3P7,
OR13J1, RP11-341B24.3, SPATA31F2P, RP11-372K20.1, NIPA2P4, EIF1P6, RP4-612C19.2, OR51A9P, RP11-118B18.3, RP11-73E17.3, ALG1L15P, UQCRHP2, TMSB10P1, MRPS18CP6, RP11-302F12.2, CTD-2287O16.3, AC015922.5, RP11-734C14.2, RP11-59D5__B.3, AL355480.4, HNRNPFP1, AC114755.3, OR6J1, RP11-377K22.2, RP11-49I11.3,
KB-1562D12.3, RP11-182J1.11, OR4K7P, AC126407.1, RP11-638O6.1, CTD-2331H12.9, RP11-696L21.2, CST11, RP11-989E6.1, AC079776.6, PRELID3BP5, AC096582.8, AGGF1P2, TBC1D21, OR5AW1P, HAUS4P1, LUZP4, KRT33B, RP11-280K24.6, RP3-412A9.15, RP11-115M14.1, RPL12P3, OR2M1P, AC002314.4, UBE2V1P8,
RP11-291H24.1, OR2AJ1, OR5B21, CTD-2230M5.3, KLF3P2, UBE2Q2P10, RP11-335M9.1, NANOGNBP1, RP4-597N16.1, RP11-810K23.7, AC114776.1, RP11-54O7.10, MTCO1P3, LONRF2P1, RP13-977E11.1, RNF11P2, RP11-9M16.3, RP11-363G10.3, CH17-248H7.2, RPS17P17, RP3-452M16.1, RPL23AP73, RP5-1052M9.1, AC092013.1, RP11-1252D15.1,
DUX4L47, OR2L3, LRRC71, RP11-388M20.7, RP11-787P24.2, MTCO1P48, RP11-63K6.4, PTP4A1P7, RP11-366M4.12, FAM90A5, SLC7A11, RP11-158C21.2, AL139333.1, S100A11P1, NUS1P3, RPS20P10, MRE11P1, OPN1LW, ANKRD60, TCEA1P3, OR6R1P, RP11-175G14.2, IL9RP4, ALG1L5P, TFAMP1

Transcription factor: HMX3 (H6 family homeobox 3)
